Gene set: PMC7061741 F6
Species: Homo sapiens
Database: Enrichr library PFOCR Pathways 2023
Study: PMC7061741
Set type: genes read from a pathway figure of a published paper
Resource: https://pfocr.wikipathways.org/

Genes (15):
MAK, LATS1, EGF, USP51, LSR, GAB2, LATS2, IGF1, LPA, CCND1, TAFAZZIN, CDH2, MACF1, AREG, FAT4
